# cellular homeostasis

Organism: Homo sapiens
Source: Gene Ontology annotations
Aspect: biological process
Further genes annotated only to more specific terms: 649
Evidence codes: IDA direct assay; IEA electronic annotation; IMP mutant phenotype; ISS sequence or structural similarity; NAS non-traceable author statement; TAS traceable author statement

Any process involved in the maintenance of an internal steady state at the level of the cell.

Genes annotated directly (14):
- RHOT2 (ras homolog family member T2): involved in, IMP PMID:12482879
- DEDD2 (death effector domain containing 2): involved in, NAS PMID:11741985
- MCL1 (MCL1 apoptosis regulator, BCL2 family member): involved in, NAS PMID:10837489
- MUC17 (mucin 17, cell surface associated): involved in, TAS PMID:17990980
- AQP1 (aquaporin 1 (Colton blood group)): involved in, IDA PMID:19268465
- TRIM32 (tripartite motif containing 32): involved in, IEA
- SLC22A12 (solute carrier family 22 member 12): involved in, NAS PMID:15772301
- ABCA12 (ATP binding cassette subfamily A member 12): involved in, NAS PMID:12697999
- IL2RG (interleukin 2 receptor subunit gamma): involved in, IDA PMID:35021100
- TXN (thioredoxin): involved in, IEA
- CCL2 (C-C motif chemokine ligand 2): involved in, TAS PMID:18334747
- IL7R (interleukin 7 receptor): involved in, IDA PMID:35021100
- RHOT1 (ras homolog family member T1): involved in, IMP PMID:12482879
- CCR2 (C-C motif chemokine receptor 2): involved in, ISS; IEA

Identifier: GO:0019725
Parent terms: is a homeostatic process
Child terms with annotated genes: cell volume homeostasis (30); ubiquitin recycling (9); cell redox homeostasis (41); muscle cell cellular homeostasis (13); intracellular chemical homeostasis (569); neuron cellular homeostasis (53)
